Neuroma acoustic
Homo sapiens, miEAA, MNDR precursor

microRNAs (18):
- hsa-mir-627
- hsa-mir-935
- hsa-mir-511
- hsa-mir-641
- hsa-mir-662
- hsa-mir-600
- hsa-mir-635
- hsa-mir-1247
- hsa-mir-654
- hsa-mir-1287
- hsa-mir-611
- hsa-mir-769
- hsa-mir-545
- hsa-mir-589
- hsa-mir-1180
- hsa-mir-582
- hsa-mir-1236
- hsa-mir-619
